Organism: Homo sapiens
Source: miEAA, miRTarBase mature

microRNAs (88):
- hsa-miR-6785-5p
- hsa-miR-6804-5p
- hsa-miR-4504
- hsa-miR-190a-5p
- hsa-miR-3689c
- hsa-miR-483-5p
- hsa-miR-6799-5p
- hsa-miR-141-3p
- hsa-miR-4441
- hsa-miR-3665
- hsa-miR-6733-3p
- hsa-miR-499b-3p
- hsa-miR-30b-3p
- hsa-miR-1321
- hsa-miR-6883-5p
- hsa-miR-6510-5p
- hsa-miR-5589-3p
- hsa-miR-3184-5p
- hsa-miR-2467-3p
- hsa-miR-7112-5p
- hsa-miR-4739
- hsa-miR-934
- hsa-miR-4688
- hsa-miR-486-3p
- hsa-miR-32-5p
- hsa-miR-7106-5p
- hsa-miR-6780a-5p
- hsa-miR-4756-5p
- hsa-miR-3148
- hsa-miR-200a-3p
- hsa-miR-363-3p
- hsa-miR-6721-5p
- hsa-miR-576-3p
- hsa-miR-657
- hsa-miR-8076
- hsa-miR-6124
- hsa-miR-5683
- hsa-miR-1273h-5p
- hsa-miR-190b-5p
- hsa-miR-4268
- hsa-miR-615-3p
- hsa-miR-3618
- hsa-miR-499a-3p
- hsa-miR-4530
- hsa-miR-483-3p
- hsa-miR-4728-5p
- hsa-miR-1233-5p
- hsa-miR-3689a-3p
- hsa-miR-582-5p
- hsa-miR-4330
- hsa-miR-6772-3p
- hsa-miR-25-3p
- hsa-miR-4763-3p
- hsa-miR-6801-5p
- hsa-miR-92a-3p
- hsa-miR-542-3p
- hsa-miR-423-5p
- hsa-miR-214-3p
- hsa-miR-3688-3p
- hsa-miR-4270
- hsa-miR-1207-5p
- hsa-miR-3689b-3p
- hsa-miR-6778-5p
- hsa-miR-6754-5p
- hsa-miR-4795-3p
- hsa-miR-6757-3p
- hsa-miR-3126-5p
- hsa-miR-149-3p
- hsa-miR-4302
- hsa-miR-143-5p
- hsa-miR-6743-5p
- hsa-miR-541-5p
- hsa-miR-92b-3p
- hsa-miR-4448
- hsa-miR-761
- hsa-miR-6875-5p
- hsa-miR-634
- hsa-miR-3619-5p
- hsa-miR-3907
- hsa-miR-4697-3p
- hsa-miR-367-3p
- hsa-miR-6873-5p
- hsa-miR-1245b-3p
- hsa-miR-6779-5p
- hsa-miR-3944-5p
- hsa-miR-3934-3p
- hsa-miR-7845-5p
- hsa-miR-139-5p

microRNA set: PGAM4
